Factor: TBP (TATA-box binding protein) (part 8 of 9)
Species: Homo sapiens
Database: GTRD 20.06
Method: at least one ChIP-seq meta-cluster of the factor in the promoter, -1000 to +100 bp from the transcription start site

Bound genes, continued:
ENSG00000280229, AFF4, ENSG00000261886, AC068389.2, SLC71A1, MAP7D3, AL122010.1, AC009061.1, GPHRA, ZNF428, GGCTP1, ENSG00000236017, ENSG00000235811, ALDH16A1, MTRFR, PAPSS2, PHF20L1, ABI3BP, ZNF32, ENSG00000226148, C2CD3, LOC105372295, MTNAP1, ENSG00000267059, FMNL1,
RAD21L1, ENSG00000264179, TNS2-AS1, PHF20, DDC-AS1, PIBF1, H2AZ2-DT, CFAP100-DT, NAGA, ENSG00000282836, FAM228B, AL353801.3, ENSG00000280277, GDF15, ZNRF3-AS1, AL596188.1, EML2-AS1, LINC02166, SMARCAD1-DT, NFIB-AS1, PCGF3-AS1, AC011462.2, ME2, SRP72, AGPAT5,
MPHOSPH10P1, EIF3D, RPL5, PDHA1, RTF2, AC080162.1, DRC8, PIK3R5, DBF4, TMEM44, FBXO15, OXA1L, PI4KA, RAD51D, ENSG00000276089, GINS2, LOC124903101, ZNF84, KLF10, BCDIN3D-AS1, CCDC60, ENSG00000272081, CDADC1, MANBAL, MAP3K1,
BSDC1, EPHA4, BANK1, PCP4, CA1, CASP8AP2, SDC2, MEF2A, CHMP7, AC006547.2, ID4, ENSG00000259784, AC142472.1, CYP3A43, PTEN, AC104777.1, NRARP, COL4A4, FBXO36, MTUS1, GSN-AS1, LNCOC1, CYP3A5, ADAM24P, LOC112268198,
NUP153, QRSL1, CEBPG, STK33, ENSG00000174403, ENSG00000272721, JAM3, MTMR9, AFAP1, RN7SL372P, USP1, LINC02763, AC005280.1, NSUN5P2, ERCC6L2, PRDX6, AP001363.2, AC091946.1, MACROD2, GIN1, SH3KBP1, CLN6, ST6GAL1, SH2D1B, AC093459.1,
DYNC1I1, ENSG00000224465, CEP104, CDKL4, JOSD2, ZNF226, TAP2, ZNF512, GDF11, ENSG00000250672, INS, RAB17-DT, SLCO2A1, ENSG00000280200, LAPTM4A, AC123595.2, APOBEC3C, MIR208A, RNU6-428P, CLCN3, FBLN1, INPP5A, RNF166, TEX264, GID4,
HDAC4-AS1, LOC124907725, PRKG2, PHKB, AL023881.1, ENSG00000234142, NCK2, HOXC4, ENSG00000254829, AC010307.3, SNAI3, PLEKHA5, TSKU, AC021180.1, ENSG00000254791, CS, AL357140.2, SOX9, ARMC3, ZNF431, SEL1L3, EIF4B, AC113143.1, TATDN3, RAG1,
ATF6B, H1-4, TTC14-DT, BAG4, MANF, PCDH19, STIM2, ENSG00000244879, AC097641.2, MTHFSD, ENSG00000262304, ACD, RNU6-513P, ENSG00000266604, AC004854.2, SNRPCP10, PLCH1, PCARE, DES, JAGN1, ZNF793-AS1, MON1A, FXYD6-AS1, LINC02931, MAP3K20-AS1,
DDX39B, PLCD4, ENSG00000279257, MAGI1, SCAMP4, IGLJCOR18, XPO1, SDHAF3, AL137802.1, RNF207, DDX23, AC244100.4, CROCC, SMG7, NUDT7, ABHD14B, ESCO2, MYO1B, ENSG00000278902, PI3, KIAA0586, ARK2C, SPNS2, KDM5D, NEXN,
ZNF300, ENSG00000206828, WBP2NL, ENSG00000226370, RHBG, PRR5, SERPINB5, ENSG00000279220, ZBED5, LINC03064, RNU6-1055P, ENSG00000283201, TRAF1, RTF1, LINC01177, SNORA48, TBC1D10C, ENSG00000240704, ZWINT, ENSG00000270997, COL9A2, RGS2, AL163953.1, GNA13, CDK13,
ENSG00000249679, SECISBP2, WNT3, ENSG00000229386, ZNF160, DOCK11, IKBKG, VASP, RNA5SP352, PPTC7, COASY, SLC35A1, MIA2-AS1, SLF1, AL138831.2, SELENOW, ANOS1, ENSG00000230385, ALKBH1, MAGOH-DT, ANO10, UBR4, EDN2, NPB, AL353708.1,
CSNK1A1, ENSG00000261811, SPCS2, RAPGEF3, GRM7, LCEP4, INHBA-AS1, TMEM203, ADNP, LIPT2, LINC02851, PIK3C2B, ENSG00000163156, IL18BP, COQ3, CRAMP1, LOC124901619, SLC25A14, LOC105375623, BGN, GATA4, SNHG21, ICAM2, TTC24, XIST,
PFKFB2, SMCR5, PTGES3L, NDP, RAB11FIP1, SNORD88A, CYLD-AS1, LYPLA2, ADAM29, ATP6AP2, SOX9-AS1, SDCBP2, SERPINI1, AP001107.2, NDUFV1-DT, AC018761.2, IL17RA, KTN1, SMIM14, RN7SL473P, RFX3, LOC122526780, DEDD2, ENSG00000260657, OTX1,
EXTL1, COA3, CEP15, CPN2, AC010271.2, ADAM32, AC012150.1, AP001160.2, ENSG00000267005, ENSG00000279393, ACADL, CYTH4, RTKN2, ENSG00000119812, CNOT1, TFAP2A, ENSG00000168746, SEC31A, SLC16A2, RNF6, TIMM8B, AC015813.1, DEGS1, KRT15, GFAP,
ZSCAN23, PTGER1, RNF41, NAPSB, LRIG3-DT, RPS20P28, SUSD2, CPLANE1, CXCL16, LASP1, ACOT6, JCAD, ENSG00000267990, DPYSL3, SEMA3D, LOC101927572, SOWAHD, LMF1, KRTAP10-8, PACRG-AS2, LINC02744, ENSG00000233396, FBXL8, PLBD2, SERINC4,
TCTN1, LINC00960, TRPC7, TCP1, TAPT1-AS1, PCDH12, RILP, LOC124900454, CCDC106, APOC3, NIFKP1, LINC01315, MAPK4, LOC124900291, MIR6811, PTAFR, KIZ, HSPA2-AS1, ENSG00000270177, ENSG00000226239, GAB1, MPI, C3orf52, LINC01745, PYROXD1,
PAK1IP1, SEC14L1, C8A, AP005137.2, OTULIN-DT, CAPN2, ENSG00000258474, FAM25EP, ENSG00000197536, CASP4LP, HACD2, PMPCB, AC114401.1, ZNF322, ZNF525, ZBTB11-AS1, ENSG00000222448, MRPL46, RRP7BP, LOC105375523, NTM-AS3, SLC43A2, IFFO1, KNCN, UBALD1,
CZIB-DT, SMC6, ENSG00000237863, HIRA, H2AC4, MBL1P, ST7-OT4, GRK4, OLIG1, CNGB1, MIR548F1, KRT80, EYA3, CMPK1, SLC35D1, CCDC71L, ENSG00000163602, SMIM18, AC005779.2, RAD23A, SNCG, GPC1, PLAA, AC083799.1, ENSG00000213239,
TST, LOC105372725, ARHGAP9, SRRM5, PHOX2A, MSMO1, RBM41, ENSG00000263884, REX1BD, RP2, BRK1, AC099786.3, MTCH1, VAT1L, ZNF630, SPI1, LINC01708, LNCATV, FAM110D, SLC6A8, RAD51AP2, VIRMA-DT, TOP3B, DTX1, PRCD,
USP9X, ENSG00000245059, LAMC1, CFAP52, NKTR, ENSG00000255968, CCT8, IKZF5, FRK, RPS6KL1, ASAP3, ANP32B, ATP6AP1, AC008825.1, XXYLT1, FBXL14, ADRB1, SCYL3, DNASE1L2, SYNC, TSNAX-DT, ENSG00000229122, SLC37A1, AC009120.4, MYO1E,
HES6, RIF1, ZNF286B, AC008652.1, CD68, AL358473.1, ENSG00000279368, PACRGL, MYL4, BLTP2, ATPAF1, RUNX2, NETO2, ERCC6L2-AS1, ING4, LINC01224, NAGPA-AS1, SLC6A6, ENSG00000237021, ARHGAP27, AC004908.3, GPX2, ENSG00000239911, SASS6, HIF3A,
PAOX, YPEL4, DLST, MEGF11, UBAP1L, VAV3-AS1, FRAS1, PPAN-P2RY11, XPO7, RPL7A, HYI, C9orf163, NKAP, NUFIP2, DGKA, HS3ST2, SCAMP1-AS1, AC012360.2, DECR1, KYNU, AL158211.3, ENSG00000248587, AL133396.2, ZNF268, MT-TA,
MSH6, RNU6-696P, ENSG00000261067, ENSG00000249289, ALG11, ALG3, TYSND1, ENSG00000229827, AHNAK, RBBP8NL, ALDH1B1, NAPEPLD, ARHGAP18, AC104461.1, HNRNPH2, ENSG00000251079, HSPA9, ENSG00000263934, H1-5, ABCC5-AS1, SCFD2, LINC00489, AC106739.1, AL390816.1, NUP133,
TRIM6-TRIM34, ENSG00000273784, ENSG00000237053, PTK2B, AC008734.2, ENSG00000228065, AC008764.5, DNM1L, AL365356.4, AC005972.3, MIR4466, IQCB1, ENSG00000257169, COG8, HYI-AS1, RNA5SP200, PPIL2, SNORD24, ENSG00000272459, S100A2, RNU1-8P, GTSE1, TYW3, ARID5A, ENKUR,
KCNC4, AC073957.2, ENSG00000246283, ENSG00000279036, VDAC2, ENSG00000270966, TYW5, TP53AIP1, LOC124904115, DRD5, ROBO2, IQANK1, MATN3, IL17RD, IL6-AS1, SKOR2, ENSG00000238141, DESI2, EDIL3, HS3ST1, MRPS7, PRIM2, TMEM42, H2AC6, TAF6L,
AC083880.1, ENSG00000250091, AC112236.2, MLNR, AP001476.3, GSAP, ENSG00000258668, PSMA1, TIFA, AC004522.3, LINC01307, TRPC6, RNA5SP206, CHD7, DCPS, RAP2A, USP20, C13orf46, PRPSAP2, LUCAT1, STX2, LINC01619, LINC00301, CHCT1, CBR4,
SART1, MMUT, ENSG00000255145, PPM1G, LINC01623, CAPZB, AKR1C3, P2RX5, LOC105375614, ARHGDIA, MAP3K4-AS1, DMTF1, DGKG, ENSG00000280396, ENSG00000235101, PCYOX1L, ENSG00000272645, CFAP96, ETF1, ECPAS, ENSG00000255093, AP000769.2, TIMM23, DIO1, ARRDC2,
ZNF449, AL121989.1, SPACA5, C22orf39, ENSG00000270110, ESF1, DR1, LOC101928796, SLC20A1, AL137009.1, SMG9, RNU6-107P, TH2LCRR, SUGT1P4-STRA6LP-CCDC180, MTCYBP42, MCM5, DHFR2, E2F8, HNRNPUL2-BSCL2, LINC00707, AL132712.1, LINC01535, CD82, ENSG00000279859, PCDH1,
SDR39U1, TMEM17, PFDN5, ENSG00000280138, DPY19L2, ENSG00000279689, TRIM9, MAPRE1, LINC01871, PLSCR1, MIR100HG, BBOX1-AS1, ENSG00000201827, VCP, ZNF426-DT, HOMER1, NUP54, RNU6-842P, PPAN, PAM16, ENSG00000231920, NEK8, GATA2, ENSG00000203761, MIR6070,
MAGEA12, PSG1, RABL2A, AC008738.1, TSPOAP1, GOT1-DT, CFAP107, MRPL48, RNA5SP85, AC010761.5, ENSG00000256742, CNOT4, ENSG00000229582, RPL34, ACSL5, NFIB, FAM187A, MOGAT3, ENSG00000270761, ERG28, NUP42, ADAT1, GTPBP6, ALOX5AP, TBCB,
ACADM, MCOLN1, RNASE11, ZNF678, CCL26, NAA15, HADHB, LOC124902439, MEX3D, C1orf50, C16orf89, LYZL4, ENSG00000277324, JUNB, SLC37A4, COX5A, C14orf119, TMEM135, CNPY1, GSDMB, TNFRSF9, GRB2, TMEM204, C20orf144, DPH2,
PPP1CC, ENO3, GORASP2, ENSG00000254633, RBP1, LRR1, PRSS42P, TSPAN1, ENSG00000271918, PI4KAP2, LACC1, PKD1L3, BBX, LINC01124, PPP3CC, AL135786.2, AC009365.4, PTPRM, SEMA3B, MRGBP, RIN3, CCM2, RNF103, ENSG00000225642, AGTR1,
NANOS1, RIOK2, LOC102723834, CCDC97, RASAL2, GLIS2-AS1, EML2, AC097639.1, TRAFD1, PICK1, ZNF37A, SLC35E1, NSMCE2, SLC12A7, NSA2, NOC2L, NINJ1, RPL12P3, LRFN3, SLC12A8, KAZN, DCTN1-AS1, TRBJ2-2, SPACDR, MAP3K20,
BRD2, ENSG00000226004, ENSG00000270136, IPPK, AC021422.1, AC010326.3, MAP1LC3A, DACT1, TRAF3, VPS9D1, ENSG00000237331, SERPINB1, CDC42EP1, ENSG00000234393, SAMD13, RHEBL1, RAB10, CSAG4, SGF29, ELP1, NDUFA10, MNS1, MIRLET7I, DTWD1, NFIA-AS2,
AC233309.1, DZIP1L, EPDR1, EI24, B4GALNT1, DCBLD2, SPAG8, NEUROD2, HMGXB4, GABPB1, EHMT1, HMGB1P33, EEF1D, RBM34, KCNE3, NOM1, CIAO2A, ENSG00000278736, ATP6V0D1, BCKDHB, METTL23, LINC01275, ENSG00000258592, AL133410.1, PRKAB1,
ENSG00000154874, ENSG00000231378, SENP3, AC092117.1, SLC30A4, C12orf57, NDUFB8, ENSG00000272693, SCAMP3, P2RX4, ZNF266, ENSG00000278324, SSR3, FDFT1, ZBED8L, EMP3, ENSG00000270604, RUSC1-AS1, ENSG00000272916, BRICD5, PPP3R1, TARM1, ONECUT2, PLD2, RNVU1-23,
CCDC86, RNF123, GABRQ, AC110769.2, GPR157, ENC1, ENSG00000245322, MID1, MKRN7P, REXO4, LY6E, ENSG00000259545, ENSG00000251131, EFCAB9, ENSG00000258469, TRBV8-1, MALSU1, SRP14, HAO2, HCFC1R1, LOC105372321, LRRC59, STUM, ATG2B, LINC00310,
APP, ENSG00000203709, MCRIP1, EEF1E1, ENSG00000223831, MTUS1-DT, ENSG00000188002, TMCO2, OASL, TIPRL, ENSG00000178082, PFAS, ADNP-AS1, USP53, PCDHB3, USP28, RN7SKP114, MEAK7, BALR6, MBNL1-AS1, MRPS2, RNA5SP71, HLTF-AS1, CACNA2D3, AL133304.1,
AC010422.2, CCN4, VIL1, LINC01339, EPHA5-AS1, NDUFA13, RPS10P8, RANBP3, FBXO33, CYP2W1, TNN, AC125603.1, ENSG00000230427, PPP1R12A-AS1, AP006287.2, ENSG00000279372, GORAB-AS1, ENSG00000255899, EGF, ENSG00000279140, LRRC56, PCDH11X, TMEM63A, PMS2, RPSAP65,
ADGRF1, ST7L, ENSG00000271727, RNU6-601P, ENSG00000261575, RNVU1-14, PANK1-AS1, PGAP4, ENSG00000275772, ENSG00000267475, CXCL12, DCTN3, RBM15B, SMARCA2, ECE1-AS1, RNASE6, LOC105376292, STAM2, CILK1, ENSG00000231139, ENSG00000251461, TIGIT, ASPM, ENSG00000167774, KDM7A-DT,
ADGRL4, DRC9, ATF7-NPFF, RNASEH1, SDCBP2-AS1, RBM10, UQCC3, PHKG2, PAH, ENSG00000227028, RIDA, ENSG00000257345, FKTN, ENSG00000231468, KIF20A, FAM43A, ANKS6, CIART, SYNPO, TTC41P, BICD2, PRKAG1, CDK7, SEMA6D, IRGQ,
XTBD1, LINC02465, AP001267.1, SELENBP1, SYNPO2L, CFAP65, ENSG00000229447, ENSG00000268267, DOCK1, ZNF470-DT, PGK1, TAOK3, AC130456.4, CHD4, KLC1, ENSG00000233672, LIFR-AS1, PIERCE1, WNT16, ITGB6, SMG7-AS1, LINC02210, ENSG00000259164, AL135960.1, TRPC6P3,
CCDC71, SNORA78, PPP1R11, ENSG00000186184, LOC101927269, PIAS2, PNN, PCYOX1, GCKR, ENSG00000279339, AL353771.1, SYS1, HDAC7, AC004832.5, ENSG00000281635, RASIP1, ZNF140, ENSG00000273217, ENSG00000266304, ADTRP, LOC124904242, PDPK1, ZNF407, ENSG00000225711, PLCB2,
TSTD2, ITPRIPL1, LINC01391, TTC6, SSX1, DYNLT5, CTCFL, TM4SF1, AZU1, MIR4251, PHYH, LNP1, MEGF10, WFDC1, BRCA2, CPT1A, LINC01474, ENSG00000237298, IGLV3-27, CTDSPL2, URAHP, LUC7L3, AC003101.2, HMGN1, BLCAP,
DIRC3, AC100782.1, ENGASE, CNNM4, AL133268.2, AL449266.1, LINC01347, RNU7-38P, AMER2, AC012409.1, DEPDC4, LRRC46, MNMIP1, ENSG00000272381, ATG101, ENSG00000280187, DKC1, DTYMK, LIG3, TVP23B, MIR4521, NFKBIZ, NT5DC2, PAK2, C21orf58,
CCDC33, TEP1, BPNT2, SEMA7A, ZNF843, TIMM8A, NXPE3, MIER2, ENSG00000235763, SPINT3, STAG3L4, ENSG00000225650, ZNF526, RAB27B, AC079178.1, ENSG00000227775, TTLL7, ENSG00000254363, AL365295.1, TZMP1, THG1L, ENSG00000226964, TTC32, ENSG00000140650, PKN3,
MATK, THAP7-AS1, AMHR2, FAM135B, BABAM2, ITM2C, SIGLEC1, AL356310.1, H2AC7, SNRPA1, SWAP70, CCDC112, HDAC8, AL160291.1, ENSG00000256407, RP9P, S100A9, CEP97, ENSG00000279114, PGAM1P3, EDIL3-DT, CHTF18, PROX1-AS1, NFKB2, EIF1AY,
RPS27A, TSSK3, PKP3, CCT6A, BHLHE40, TPST2, PRPS2, SAFB2, BEND7, CAPZA2, LINC00616, GPLD1, IGLV3-22, CD163L1, ENSG00000233703, TUBAP11, PSEN2, AMTN, OCIAD1, AC009511.2, GGN, BMERB1, ADORA2A, BCL6, TRMT10C,
NDUFAF3, NAA35, ENSG00000248925, LINC01703, ERICH3, AKIRIN2, SLIT2, FLT1, ENSG00000272525, ACOT8, MTG1, TUBE1, TANGO2, HSPH1, TADA2B, ANO6, RIMS3, FASTKD3, TANK, STX17, ENSG00000283430, CBLC, ENSG00000283245, EIF6, TET3,
XRCC4, UGT2B17, TNKS2, CLK1, AL645941.1, SPINT2, ISL1, SCTR-AS1, RRAD, MPZL1, PARP8, VWCE, WDCP, FERRY3, AC018690.1, C1orf174, ECI2-DT, ZNF112, ENSG00000271443, SEC14L2, ENSG00000203546, RPS6KA1, EXD1, NXN, ARHGAP27P1-BPTFP1-KPNA2P3,
RN7SL313P, IFT74-AS1, NAA16, NMRK2, FADD, HIGD1A, SEZ6L2, CCAR1, HINT3, ENSG00000253794, RGS7, SAP18P3, AC135178.4, ACTR3-AS1, ZCCHC14, MFAP5, TAB1, MED14, MYO5A, RNA5SP319, ENSG00000224786, RIC8B, LINC02532, SCN5A, ENSG00000231747,
NDUFA7, SLC36A4, SPATA18, ABHD1, OXLD1, MED12, ATP8B2, MIB1, EMX1, AC093249.2, H3C5P, ENSG00000242507, AMPH, ENSG00000236519, NHLRC4, RPEL1, TAS1R3, KPNB1-DT, OLFML2B, LINC00846, LINC00926, ENSG00000279086, ARL6IP1, MIR183, TUBGCP5,
CC2D1B, ENSG00000215800, ENSG00000204110, VHL, TBC1D9B, LOC102724023, SLC10A3, NUP88, TADA2A, MRPL18, ARHGAP1, ZNF785, AC008083.4, SNORA12, AC005355.1, CEP83, AL133343.1, SLC38A6, MIR4513, CCL2, ENSG00000274903, CELF1, ENSG00000253885, MANBA, GOLGA2P10,
LARGE-AS1, SNRPF, SUSD3, ARID3B, SLC28A2, ARHGEF38, BCL11B, ENSG00000230593, LINC00662, AC005614.1, MAST2, PLS3, ENSG00000236869, UBE2L5, EVA1C, USB1, MAPK14, WBP1LP1, PRORSD1P, ADAM15, BSN-DT, VAPA, AL358072.1, LIMS2, TFF3,
CFAP410, TLE1, TPGS1, RN7SL693P, LMNTD2, PRKACB, POU6F2, SEC63, RN7SKP175, EPC1, TOR3A, KIFAP3, DNTTIP1, ZNF485, SERBP1, B3GNT5, ZNF638, GYG1, ENSG00000272679, ANGPTL7, ENSG00000278895, IFT140, LIG4, ZNF608, FCRL5,
MIR4648, DAP, NTMT1, ENSG00000269476, ARC, SNORD35B, ITPRID2, AP002856.2, ZNF480, TUFM, CCDC124, AC211433.2, MMP14, ING5, LINC02611, LRRIQ1, ENSG00000273049, NADK, TUBA1B, PHF5A, ENSG00000235013, AC092295.1, HIPK3, ENSG00000254893, MVP,
ENSG00000258568, EXPH5, CETN3-AS1, RBM28, TDRD10, ENSG00000231147, CMPK2, RPH3AL, TMEM160, RN7SK, LINC02343, SLC27A4, ENSG00000253079, SFRP5, MON1B, ARG1, IER3IP1, ENSG00000141858, AL357673.2, ORC2, ROBO3, ZNF493, CITED2, FOXK1, MYO10,
SAMTOR, KCTD18, MYO19, FAM111A, POLRMTP1, STK36, HELZ, AC093857.1, BATF, ENSG00000258740, MAP3K4, ALDH6A1, ECHDC3, DOCK4, ENSG00000256725, PARL, PDE2A, INTS5, CCRL2, CFD, MAP3K5, ANXA7, HAGH, AGR2, TRIM11,
HRAT17, LINC01126, COA4, THOC5, RN7SL478P, RPL10AP13, GPD2, CNKSR1, SERPINA5, CDCA2, REL-DT, RN7SL646P, LINC00477, TTLL5, ENSG00000267188, TRIB2, TP53I13, SRPRA, ENSG00000230216, PLPP7, DENND1A, ZNF641, RPL15, EGFLAM, RPS2P50,
VAC14-AS1, CENPX, ADCY5, ARG2, SCLT1, RYK, SLC39A13-AS1, TRIM27, BHLHE41, LYRM4, APBA1, AL359706.1, XPO5, DDAH2, ENSG00000256566, B2M, LINC03126, AC092162.2, AL357033.3, RNA5SP190, SNORD49A, ENSG00000105889, NLGN4Y, ALDH1A1, U62317.1,
PITPNC1, DEPDC1-AS1, FBF1, GLS2, SLC9A1, TPST1, RPL7AP47, FER1L5, MITD1, ANKRD62, MIR155HG, HDAC4, VPS13D, AC006065.3, CTDNEP1, ENSG00000226976, HIST1H3C, AP1G1, AC024614.1, ENSG00000261349, FRA10AC1, AC012676.4, GNA11, MRPS18C, COL24A1,
CDC42BPB, CCPG1, ENSG00000249334, POLR1HASP, C1QL1, ENSG00000228236, FGD5, PCSK4, TAGLN3, ENSG00000213297, AC012368.1, ENSG00000256377, ZNF551, CYP39A1, ADD2, GALE, ALDH1A2, SLC25A42, ENSG00000280331, HLA-DQA1, SCARNA17, CPNE6, ST8SIA6, ENSG00000255054, CLU,
ECT2, POU2AF3, ZNF746, MCF2L, TEDDM1, NR2F1, SATB1, MACROH2A1, SLC17A3, EVI5, HDGFL2, RWDD3-DT, TFRC, ENSG00000251508, PSME4, SEPTIN9, AGPAT2, GNB2, ZNF461, CBX3, BAG5, AC099676.1, KLHL6-AS1, QSOX2, THAP3,
UBAP2L, EIF4E3, ABCD3, PRNP, SUCLA2-AS1, GOLGA8B, ZNF773, CABP1-DT, CYP2A6, AC114956.3, ENSG00000111780, ARSK, SBF1, DLEC1, ENSG00000278918, SALL2, COL7A1, ENSG00000229204, RBM4B, ENSG00000257818, DHRS1, AFDN, AC010761.4, TTLL12, P3H2,
ALG8, RNU6-1214P, GINS3, ENSG00000236258, NDEL1, PRR5L, AC084211.1, ENSG00000279803, PEG3, TSGA10, EPC1-AS1, SSPOP, AC020743.1, TMEM242, TAOK1, SLC7A5, PRR5-ARHGAP8, LOC105370947, ENSG00000235042, MPP7, NUBP2, LARGE1, AP003498.1, GMCL1, ERVE-5,
IRF4, FLOT2, IL18, TSKU-AS1, CFAP43, MIR9-3HG, TRBV4-2, ENSG00000260526, YPEL3-DT, ENSG00000254635, ERICH6-AS1, ENSG00000279406, CCDC88C-DT, IRF7, MIA, GARIN6, ENSG00000267047, AC137590.2, YBEY, ENSG00000214288, ENSG00000272888, B4GALT4, TMEM82, CLNS1A, TMX2,
LINC02395, HECA, NHSL2, CARD8, CHML, STT3A-AS1, SOX21, AC044839.2, RPL23AP5, E2F4, RN7SL484P, PRKG1, ZNF708, CTPS1, IAH1, GNG7, AL355802.3, CTSH, LOC100133225, DYRK2, ITFG1, THBS1, RAPGEF6, KIF4A, AC008280.3,
ENSG00000279988, B3GALT9, USP37, OR4G3P, ENSG00000229970, MRPL55, RWDD3, ATXN10, ENSG00000280057, KLHL27, FMC1-LUC7L2, JPH3, JAZF1, ENSG00000237753, MARCHF5, PDSS2, ENSG00000237373, ASTN1, SNORD13, ENSG00000184012, LINC02526, AP001107.4, TRIM65, ENSG00000231675, AL590705.1,
TMEM169, CPS1, REEP1, SIRT6, VPS33B-DT, RPL4, MT-CYB, FAM138E, NR5A1, RBM27, ARHGEF18, KCNJ6, ENSG00000235010, DTNB, PIK3R6, SQSTM1, DNAAF8, TMEM198B, ENSG00000236153, KIF14, ENSG00000218986, ANK1, EFCAB10, FUOM, ENSG00000260688,
AC023790.2, SMCR8, ZNF710, ARNT2-AS3, CDIPTOSP, SEMA6A, OGT, SAP130, CIAO3, CHKB-CPT1B, AL162386.2, VEPH1, MIR3180-5, CTSF, SLC23A2, LAMA5, MAPRE2, TGILR, TPD52, SP3, RBBP6, LINC02541, NUDCD1, ADH5, ITGA6,
RNF11, AC067930.1, NRIP1, ENSG00000276784, CD47, LINC02843, CAPN11, EFNA4-EFNA3, ZNF594, ENSG00000251209, PXK, RBFOX1, HIPK1-AS1, NUF2, ESR2, SLC16A14, UCKL1-AS1, ATP2C2, NDUFB2, EXOSC8P1, AL135905.1, DCLK1, SBNO2, TBX4, PFDN1P2,
FAM87B, SERPINH1, CCR5AS, ENSG00000270989, KANSL1L, ENSG00000270149, ZBED4, NENFP3, RNA5SP131, PPIA, AL592071.1, AC015574.1, ENSG00000255663, ECEL1P2, ENSG00000240634, ZBTB39, RNA5SP93, MCU, NNT, ENSG00000230555, GRK1, RABGAP1L, STPG1, RRM2B, AC233992.3,
RPL22, LIPE, SAMD10, DPH3P2, TTC5, PCSK7, CR559946.1, TRIM2, TRBJ2-2P, H2BC7, ASAP1, SEMA5A, IGHVII-62-1, LINC02008, C2CD2L, KCNIP1, ZCCHC18, ATOH1, ZBED11, BNIP1, NOL6, C8G, LINC02961, MPC1, UBAC2-AS1,
GABARAP, PALS1, NPHS2, RTEL1-TNFRSF6B, ZNF516-DT, CFDP1, GEM, RAB27A, ZNF749, ALDH8A1, FSD1, ENSG00000258402, FRG1JP, ZNF598, MIR1910, AC009720.1, ANXA4, MIR3651, CLN8, CCDC198, MIR5191, ENSG00000200741, ENSG00000254924, SLC35B3, CHST7,
ENSG00000246263, ENSG00000199622, LEPROT, ENSG00000225741, UBE2H, H2BC6, PAK6-AS1, NAALADL2, JAK1, RTL8B, AC122688.2, NDUFB2-AS1, AL138760.1, CCT6P3, CABCOCO1, ADCYAP1, ENSG00000275613, PPP2R2D, WDR6, C11orf91, MIR2113HG, HERC6, EPRS1, SPATA6L, MIR5787,
ENSG00000270343, PTENP1-AS, AC139530.1, XPNPEP3, NPAS1, PWP1, ENSG00000243022, AL731568.1, ACTR1A, STX1B, RRAGC, RBIS, AP4M1, TTC9C, BRI3, SRRM4, DHX32, RFX5, VTRNA1-1, CD46, NDUFB4, MIR514B, HNRNPM, GLDC, SCIRT,
GCHFR, PGPEP1, POLI, RPL13P5, ENSG00000260927, TRIM28, EOMES, USP43, TRDJ3, MOXD1, SMG8, LRP11, ENSG00000230980, MIR3646, ENSG00000267740, RAB5A, ENSG00000272442, ENSG00000256982, ANKH, LRRD1, DIP2C, RAB13, CALCOCO1, LCE1B, SH3GL3,
ZFP90, AC079336.1, SYCE2, ENSG00000268729, PBRM1, ENSG00000282306, ENSG00000276397, AL022328.3, PDE7B, TIRAP, AC115102.1, STAT6, CGGBP1, ARMCX5, MBOAT2, PKIB, HSPA14, CCDC162P, PHC1, LINC03057, GCC2-AS1, ZNF385A, PTPN5, CRLS1, ENSG00000275437,
ZNF333, ENSG00000245330, MIR3193, ENSG00000233098, SLC25A46, SLC18A2, RNU6-231P, AC005703.4, FAM184A, AC243960.3, GAREM1, RNU6-1068P, FBXO25, DUT, ENSG00000227054, AP3S1, TEAD2, SOX6, CASS4, GNG12-AS1, PIGH, MCM4, RPA1, Z82214.1, KLHL6,
FXYD3, EID2, AC245014.1, TMC8, AHCYP2, C11orf96, RASGEF1A, ENSG00000234026, IGLV2-18, ENSG00000259867, ENSG00000276141, AP003071.1, AL110292.1, MIR1293, TMED9, ENSG00000214999, ENSG00000180221, ENSG00000279886, ZFP41, UACA, ATP8B1-AS1, RNU6-502P, MIR7155, GTPBP8, ENSG00000280032,
RIPK4, IL17RC, CCDC38, AC137834.2, AC139149.1, PPP2R5B, CACYBP, CLIP4, CD59, ZNF28, DOCK5, ENSG00000255045, ENSG00000215838, ZFHX3, MGC16275, CCDC82, DNAH17, AL035427.1, ARPC1A, ENSG00000233070, RB1-DT, NECTIN3, NEFL, BDP1, COG6,
AJ003147.2, HIPK2, ISCA2, IMPDH1, ENSG00000283299, ENSG00000221184, SNAP23, CDK2AP1, MED16, ENSG00000225981, RUSF1-DT, ENSG00000270619, REPS2, GTF2IRD1P1, PRSS27, CLN8-AS1, WDR11-DT, AL627171.1, ENSG00000279009, MEOX1, PLTP, ADAD2, KBTBD6, MYBPC1, CEACAM5,
ARF6, SECISBP2L, CD244, SNORD114-3, CDC25C, AL512604.3, ENSG00000268758, KIAA0753, INSL6, ENSG00000234535, EBPL, ENSG00000264300, LINC-PINT, CDK12, PDCD6IP, CEP72, FRMD1, KMT2B, TSPAN6, JRKL, LOC101926907, LINC01359, LRRFIP1, LINC00652, STK25,
SLC10A7, CTNNB1, PPP3CB-AS1, AMIGO2, ENSG00000273341, SLC30A1, PLA2G4E-AS1, NARS1, TPM4, HMGA1, MIR4470, FNBP1, SHF, TRIM4, ENTREP3, THOC6, PAX5, CHMP2A, CREBRF, MAX, KTI12, LMNA, AC021491.1, SLC41A3, PRPF40B,
CSRP2, CAMKMT, LINC00189, CNRIP1, EPS8L1, LLPH-DT, ENSG00000267775, GPD1, ZPBP2, AL161785.3, H1-10, LINC01467, DLGAP2, NOVA2, SPATA12, EME2, TXNRD3, USP15, AC244453.2, ENPP5, DEDD, LRP1B, ENSG00000225920, MIR6740, OVGP1,
GPR132, DACT3-AS1, RMRP, GALNT3, AMOTL1, NUDT1, CDC14B, GPHRB, PYDC1, ENSG00000283321, ENSG00000238215, TKTL1, CYFIP2, TENT5C, ENSG00000257718, TRBV9, SNORA25, RNA5SP124, AP002358.1, ATP6V0D1-DT, P2RY2, Vault-3, OPLAH, AC013403.2, RBM12B,
LOC101928295, AC120053.1, LINC01844, PTGFR, RND2, ENSG00000237553, COCH, MIR1915HG, GPATCH2, LRPPRC, ENSG00000235052, ENSG00000177770, ENSG00000283695, GPR179, SLC2A9, ARL13B, TYK2, PRKCE, LSM10, SLC41A2, LAMB1, ZNF473, AC020931.1, SFN, MIR4428,
AL109614.1, SPATA2, SETMAR, MIR578, RPL31P24, AC089999.1, AC015712.1, MAP7-AS1, AARD, AC091564.2, ADGRA2, TMEM109-DT, AC104662.2, PPP1R14D, CYB5R4, RSRC1, ENSG00000280302, MPND, PRKDC, LIF, WFDC5, EPHA10, AL096828.3, SYNGAP1, CD63-AS1,
ENSG00000202415, FBLL1, PLIN5, BLM, COA1, LOC105377134, OR51C4P, LINC02201, ENSG00000279409, SLC30A8, MCAT, ENSG00000271040, ENSG00000216621, AL355581.1, ENSG00000274934, AL512770.1, NEU3, ENSG00000243766, ENSG00000256167, MIGA1, AF131216.4, ENSG00000260874, PELI1, GSTK1, GSK3A,
NIN, ASTN2, GRAP2, AL645608.1, TRIM33, MATCAP1, HM13-IT1, VPS36, ENSG00000257953, LRRC27, HECTD4, GRHL3, RN7SL382P, LIN54, LDB3, TMEM106B, UBE3A, LINC01709, ENSG00000231513, FAM66C, ZNF501, SFXN3, ENSG00000150526, LINC00628, ANXA2R,
PNPLA4, ANKRD35, KCTD16, POU1F1, DUSP23, MZF1, BPIFB2, ENSG00000063587, ARHGEF1, COX6CP12, ZFYVE21, MICA-AS1, EIF4G1, LCN2, EAPP, ENSG00000234607, G6PC3, INTU, MYLK3, KCND1, KSR2, Z99774.1, EEIG1, PLPPR2, PTPN23-DT,
RAET1K, CYP2G2P, TMEM150A, DUSP8, SLC12A5, ITGB5, NHP2, PKP2, EXD2, IDH2, SIX5, CEP170, PLEKHM3, ICMT, HAPLN1, AP1AR, CNIH3, LEMD1-DT, ARHGEF9, VPS41, LOC124904154, AL034376.2, ZNF503, PRPSAP1, CDNF,
MLF2, LINC00910, ACVRL1, CPT1C, ALOX12P2, ELMO1, AC130371.1, EEIG2, TUBB4A, PCDH10, TOLLIP, DDAH1, LINC00881, C1R, SARS2, GTF3C4, AC022007.1, ATP6V1E1, ENSG00000234062, SLC10A4, CCNB3, DCLK2, FGF13, LINC01134, SNX2,
PDK2, RUFY3, ZNF575, ADM2, RAD21, ENSG00000223799, PHF19, RNU7-200P, HAUS2, ADCK5, ENSG00000203395, POC1B-GALNT4, HLA-C, AC093484.2, ENSG00000273259, KGD4, AKT1S1, USP3-AS1, APLNR, PRKG1-AS1, AC064801.1, OSTM1, AC010976.1, CIMIP2C, CTTNBP2NL,
DYNC1LI2, GTPBP3, ENSG00000274491, NUFIP1, PET100, AP000786.1, TMEM59L, FUCA1, ENSG00000264000, EEF2, POPDC2, ETNK1-DT, TSPAN2, RNA5SP371, ITGB8, PIK3R5-DT, LINC02226, RPLP2, NUDT3, PPP1R9A, ALKBH8, SCARNA13, AHCTF1, ANKRD29, HTD2,
MYO1A, LSP1P4, PRKD2, ENSG00000263063, NCAPD3, ATP13A4, CHODL, NMRAL1, ENSG00000233871, C14orf132, RNF114, ERI2, TRMT6, CIC, BHLHE40-AS1, RNU6-1095P, CCDC148, AC073525.1, H1-1, PLA2R1, IGLV3-17, AC134349.1, ZEB2-AS1, PSD, GDE1,
ENSG00000158169, LCE1C, MIR584, KLF2-DT, LOC124904686, TFB2M, ZNF726, PBDC1, AC026787.1, RN7SL342P, RNU4-14P, ANTXRL, HAPLN4, AC025257.1, RPL7AP8, MIR145, PSRC1, RPL32P27, ZNF175, BRCC3, SCN4A, ENSG00000233695, CCNA2, B3GALT1-AS1, PRSS30P,
ADHFE1, NDUFA12, NDUFB1P2, ENSG00000243479, GSEC, BBOF1, SCARNA16, AC021549.1, FNTA, PWWP3A, RPL32P22, LNX2, LINGO1, MIR4279, NUDT10, ENSG00000259788, PSENEN, PUS3, LOC124905119, NMD3, STK32B, ENSG00000279235, SERPINB6, SYNJ1, LINC01433,
PAFAH2, MKNK1, USP46-DT, CNPY4, TAPBPL, PBLD, ENSG00000263958, NEB, COX6B2, AC104506.1, ENSG00000237978, IGFBPL1, MRPL9, SOX10, ENSG00000235586, LINC00863, FLG-AS1, GPC2, TKFC, PURA, MIR4728, ENSG00000261884, CA3, AL136361.1, ENSG00000224808,
ENSG00000264488, KIF2A, VSNL1, CCDC87, PROCA1, HOXB2, AC090115.1, H4C11, BRD3OS, ERCC5, RN7SKP194, ATP1A2, ENSG00000253483, LAD1, VOPP1, KCNH2, SLC22A15, LOC105376805, LOC105378333, BMS1P4-AGAP5, DHX40, LSM14B, IL40, DNAJC18, ENSG00000222460,
HMGCR, SERTAD3, SOCS3-DT, ADAMTS20, MT-TQ, AKR1B1, JPX, AC016700.3, WNT5A, BORA, LINC00334, CCDC107, MSC-AS1, CITED1, ENSG00000260870, APLP2, GPAT3, SLC33A2, THAP8, LOC127814295, ALX4, RPSAP38, ZNF25, OGFRL1, RECK,
DSCR4, AC004257.1, UBIAD1, SGSM1, NUP107, AC126763.1, ERAP2, ZNF649, ENSG00000188185, VPS54, AL359711.2, AP005242.3, ENSG00000225914, LOC105378798, GIMAP1-GIMAP5, CMTM4, SIDT1, SERPINE1, MYO15B, LOC375196, VASH2, TMEM255B, AMBRA1, TPRA1, SORD,
RBFOX2, LRATD1, AC107980.1, PPP1R3F, GSE1, SCAMP2, POLE4, ZNF347, IFI16, SNORD34, F8, ANKRD39, EDNRA, AP001496.2, NR2C2, DNAJC3, DPP6, ETV4, ENSG00000272250, PIGM, SIRAL1, ALDH1A3, ULK3, PLA2G2C, EIF2AK3,
GOLPH3, ENSG00000221031, CDK9, PLEKHM1, NIBAN2, CYP4A27P, SLEAR, UBE2V2, OLR1, PARP10, ENSG00000243501, ENSG00000215067, DPP10, NUDT19, ENSG00000250508, PPM1J, AC074044.1, ENSG00000267693, AC007405.3, DIO3, MTBP, EXO1, LINC03078, FAM111B, KIFC2
